# MTERF3 (mitochondrial transcription termination factor 3)

Organism: Homo sapiens
Source: ChEA3 tissue library, urinary
Content: genes co-expressed with the factor in samples of this tissue

Co-expressed genes (300):
DCAF13, DUS4L, XRCC4, NUDCD1, CHCHD3, DPM1, POLR2K, MRPL13, CCT6A, DBF4, OLA1, ARMC1, PFDN4, PSMA1, MRPL15, VBP1, KARS1, UBE2C, CACYBP, GNG10, PSMA5, PSMC2, TCEA1, ORC5, MAGOHB,
DSCC1, RBIS, TIMCC, ZWILCH, RHEB, NUDT5, ARPC1A, RPP40, PTTG1, TSEN15, RINT1, PSMD14, UBE2T, MTFR2, RAE1, CIAPIN1, GLRX3, EIF2S2, SF3B6, ALG8, PTGES3, TMEM70, CKS2, NUFIP1, RAB41,
NUF2, PHF5A, CYCS, BCCIP, POP1, SMS, SDHAF3, YAE1, MRPL50, CCNB2, TXNDC12, EIF3E, ACTL6A, AAGAB, LRR1, NR2C2AP, PMS2P1, POLR1F, PWP1, CBX3, PIMREG, GTF2F2, GGCT, ZFAND1, RRS1,
KNSTRN, RAD54B, RSL24D1, MRPS35, RARS1, DDX31, TAF9, OIP5, SMIM30, RPL7, SNRPB2, PPIL1, BNIP1, C8orf76, CENPA, HCCS, MPHOSPH6, PRDX4, DDIAS, NOP16, ATP23, TOMM22, GTF3A, MGME1, DSN1,
RGS20, RUMY4, CDKN3, FARSB, PTDSS1, SAAL1, LSM2, NUDT15, EIF3H, TSN, MRPL11, PET117, JPT1, PUS7, STRAP, ATG5, RFC4, BRIX1, RPAP3, PPIA, ZBED8L, RAET1K, RAD51, CDK1, HMMR,
SKA3, C10orf88, EEF1E1, ATIC, MRTO4, MALSU1, PSRC1, HSPD1, C11orf98, PSMC1, C8orf88, TTC27, AURKA, TMEM126B, RPL26L1, TIMM23, CCT8, GOLT1B, CDK4, CCNB1, POLR3F, PRDX6, CCT5, CEP20, CUTC,
TYW2, PAK1IP1, PSMD1, NOL11, UQCC4, ALKBH8, PRPF4, BORA, PSMA4, NCBP2, TRIAP1, RRP9, PINX1, SSBP1, TMEM69, TOMM34, ZNF602P, FAM241B, CLNS1A, MRPL3, RAN, IFT52, MTHFD2, CCT4, COA4,
PDRG1, PSMD12, JPT2, EIF3I, POLE3, DCUN1D5, H2AZ1, DPH2, TMEM126A, CENPQ, TRMT10C, PBK, ZW10, EMC8, NUP37, ABITRAM, SNRPF, TTC4, OTUD6B, PPIH, LRRC42, RPA3, RLIG1, MAPRE1, NIFK,
MELK, NDUFAF4, TOP1MT, PSMB2, EIF3D, TXN, AIMP2, EXOSC8, CSE1L, C8orf33, DENR, MSANTD3, DKC1, LTV1, PUS3, CDC26, WDR75, NME1, HAUS1, PSMD13, TGDS, SMKR1, UTP18, MED30, GARS1,
STIP1, GAR1, MRM2, PIGU, CLP1, MCTS1, GTPBP4, ALKBH2, KPNA2, RUMY1, SNRPE, PDZD11, SPDL1, BZW2, ACP1, VTA1, NPM3, ATP5PB, RPF2, HPRT1, DESI2, RTRAF, CCDC137, LSM5, CCNA2,
TMEM60, TFAM, DAP3, NUP93, RPL12, NTAQ1, BTF3L4P2, PRIM1, DDX28, TARS1, SLBP, BUD31, ENOPH1, NAE1, DDX1, GTF2A2, NOLC1, BCAP29, SNRPC, RP11-15J10.1, DDX21, MDH2, LAS1L, BUB3, BTG4,
ALKBH1, SLC25A32, VAMP7, BUD13, CTNNBL1, MRPL58, RECQL, RIOK2, SNRNP40, BCAS2, CDC25C, TRAF2, CKS1B, TSLIG3A, DTD1, NUSAP1, SUMO1, TPX2, NUP54, TBL2, RPS20, RFXAP, PRELID3B, RACGAP1, ABRACL
